Term: nephrolithiasis
Species: Homo sapiens
Database: DISEASES (Jensen lab), experiments channel; confidence from 1 to 5
Description: A kidney disease characterized by the formation of stoney concentrations in the kidneys.
Identifier: DOID:585
Synonyms: calcium oxalate urolithiasis; calculus of kidney and ureter; stone - kidney/ureter; UAN
Parent terms: is a urolithiasis; is a kidney disease

Genes annotated directly: confidence 1, TIGA (33):
SCNN1G SAG PKD2 PKN1 KCNK5 INMT ABCG2 CD86 POU2AF1 WDR72 DGKD GIPC1 ATG16L1 DNAJB1 SCNN1B TECR SAYSD1 PFDN4 POU2AF3 CSTA USP40 POU2AF2 CYP24A1 GGA2 DDX39A
PTGER1 COG7 BCAS1 GLP1R NDUFB7 BTG4 ADGRE5 CASR

Genes annotated directly: confidence 2, TIGA (46):
NBPF3 DGKH IFT172 MXD3 RGS14 F12 RSPH14 NRBP1 KRTCAP3 GP2 DBN1 GHRHR GRK6 HIBADH ACSM2A TBX4 PRELID1 SPATA31H1 ACSM5 IGF2R CHAF1B CLDN14 PDILT TBX2 GNAZ
MINDY4 GCKR ALPL RAP1GAP UMOD LMAN2 AQP1 SLC22A3 FNDC4 AKAP11 SLC34A1 SLC22A2 MORC3 ZNF512 RAB24 PFN3 PRR7 NSD1 RAB36 SLC22A1 BCAS3
